Organism: Saccharomyces cerevisiae S288C
Source: Saccharomyces Genome Database phenotype annotations

Genes whose perturbation gives this phenotype (1):
- 15S_RRNA (15S ribosomal RNA): reduction of function, classical genetics PMID:25898254

Phenotype: respiratory metabolism: decreased rate (neomycin)
Parent terms: is a respiratory metabolism: decreased rate
